# zwint

Organism: Homo sapiens
Source: Harmonizome dataset GeneRIF Biological Term Annotations
Set type: biological term
Association: gene-biological term associations from literature-supported statements describing functions of genes
Measurement: association by literature curation

ZW10 interacting kinetochore protein. This gene encodes a protein that is clearly involved in kinetochore function although an exact role is not known. It interacts with ZW10, another kinetochore protein, possibly regulating the association between ZW10 and kinetochores. The encoded protein localizes to prophase kinetochores before ZW10 does and it remains detectable on the kinetochore until late anaphase. It has a uniform distribution in the cytoplasm of interphase cells. Alternatively spliced transcript variants encoding different isoforms have been found for this gene. [provided by RefSeq, Jul 2008] (NCBI Entrez Gene Database, 11130)

Genes (2):
- TRIM17 (tripartite motif containing 17)
- ZWINT (ZW10 interacting kinetochore protein)
